Gene set: Regulatory T (Treg) cell_Kidney_Human
Species: Homo sapiens
Database: Harmonizome dataset CellMarker Gene-Cell Type Associations
Description: Regulatory T (Treg) cell cell from Kidney tissue from Human (CL_0000815) (CellMarker)
Set type: cell type
Association: gene-cell type associations by data aggregation
Measurement: association by data aggregation

Genes (7):
- TRBC2 (T cell receptor beta constant 2)
- CTLA4 (cytotoxic T-lymphocyte associated protein 4)
- TNFRSF18 (TNF receptor superfamily member 18)
- CD3D (CD3 delta subunit of T-cell receptor complex)
- FOXP3 (forkhead box P3)
- NCOR2 (nuclear receptor corepressor 2)
- IL32 (interleukin 32)
